Transcription factor: ZNF17 (zinc finger protein 17)
Species: Homo sapiens
Database: ChEA3 tissue library, endocrine glands
Content: genes co-expressed with the factor in samples of this tissue

Co-expressed genes (300):
ZNF460, RP11-665C16.1, ZNF304, PWWP2A, MDN1, ZNF644, ALMS1, RP11-160A9.3, ARHGAP5, PTAR1, TRRAP, ZNF627, CHD8, PHB1P12, NOTCH2, PPP1R12A, AKAP9, SCAF8, TYRO3P, RP5-1021I20.4, REV3L, SMCHD1, FNDC3B, ARRDC3, LNPEP,
FRYL, CRYZP1, RPL4P6, NOTCH2NLA, FHIP1A, SRPK2, REST, ZNF649, CDK14, POLA1, TMPPE, SPAG9, ZNF407, TOGARAM1, ZNF700, ZNF146, LYST, RP11-75A9.3, USP37, BRAF, EML4, ZNF398, AC002400.1, ZNF805, BRD7P4,
ZNF782, DENND4C, ZNF808, ZNF136, RP11-114M5.1, ZNF441, HIVEP2, RP11-173G21.1, RP11-1070B7.3, PLLP, USP24, TMEM14EP, TAS2R19, AC008072.1, RELL1, RBM15, CPD, BICRAL, ZBTB10, MORC3, HBP1, DYNC1H1, ZNF44, NBPF19, ELOCP19,
NR3C1, SETX, FAT1, SMG1P5, TTI1, CTD-2522E6.4, SMG1P3, SMG1, IQGAP1, SYNJ1, TPMTP2, ANKRD17, STON2, NRBF2P5, DGKI, UHRF2, TASOR2, RYKP1, AHR, KLHL11, RLIM, ZNF433, TNPO1, ZNF800, SLC39A14,
CHD1, PRELID1P3, RP11-63K6.1, MAP3K4, CELF1, NUP153, ZNF324, RALGAPA1P1, FAM111B, KMT2C, NUP98, BIRC6, RP11-508N12.3, RPN1, TIPARP, PPP1R3C, MON2, AL136097.1, ZNF451, ZKSCAN8, RCOR1, H1-4, KRT18P57, RAD17P2, RBM33,
BDP1, CEP350, ICE1, BAZ1B, ATP2B1, POLR2J2, HECTD1, ZNF586, NFYA, GREB1L, TSPAN8, KMT2A, RIF1, SFT2D2, ZNF184, MKLN1, RALGAPA1, RP4-814D15.1, LTN1, H4C14, PDHA1P1, TP53BP1, GOLGA4, OBP2A, ZBTB34,
TAS2R50, MFAP3, FAM241A, NBPF26, TAS2R18P, TVP23CP1, RP11-225N10.3, SMG1P1, HNRNPA1P29, RP11-272L13.4, SLK, XRCC3, HMCN1, SPDYE16, MAPK6P3, GAPVD1, ZBTB11, UBE4A, E2F3, SP4, ATP6V1A, H4C4, BRWD3, RP1-168P16.3, HBS1L,
ZNF132, RANBP2, DMXL1, GCNT7, DDX18P1, DYRK3, NBPF9, ZNF772, SLC68A2P, H2AC16, PIK3R4, SUCLA2P2, TNRC6A, PCDH7, RBL1, ATXN1, NUFIP2, RP11-775J23.2, ZBED6, PLCG2, NPAT, ASB9P1, RP11-406H23.5, RP11-812I20.2, H2AC15,
VMA21, AC073410.1, REL, PMS2P3, RP1-224A6.8, CTBP2P8, LIN54, CNOT1, MYH13, MAGEA1, DYRK1A, RPS6KA3, FASTKD2, INTS4P2, ARRDC4, PPP1R15B, RPL17P17, DMTF1, OGT, RPL10L, ZNF510, KLHL25, FOXJ3, KBTBD11-OT1, RP11-631M6.3,
OSTCP8, MCL1, UBE3A, TOPBP1, HNRNPA1P68, MAGEA9B, EPHA5, OMG, GPD2, PCM1, RP11-950K24.2, MET, RBM12, TAS2R20, PALS1, RP11-164H5.1, SH3RF1, PTBP3, RNF169, TCF20, ZNF484, BRAP, EXOC8, GNG12, RBM27,
H3C7, SNX18P1Y, PCSK1, ZNF592, NIPBL, ERBIN, FERMT2, DPYD, TAS2R30, AFTPH, USP34, DPY19L2P1, APAF1, MAGEA12, EXOG, FNDC3A, RP3-407E4.4, RPAP2, NUP205, C17orf78, CEP192, SLC19A2, NF1P4, XPO4, FAT4,
H2BC17, RP11-272L13.2, FBXO32, CLDND1, CRYBG3, ATXN7, NBPF10, ELF2, INSYN2A, CAP2P1, RP11-235P11.1, RABGAP1, AGFG1, RPRD1B, C3orf52, MMP16, SRFBP1, KRT12, NCR3LG1, B4GALNT2, MTMR3, CLTC, NAMPTP1, RHOQP1, MBNL1
